# B-Cell Acute Lymphoblastic Leukemia

Organism: Homo sapiens
Source: Enrichr library Elsevier Pathway Collection
Set type: genes taking part in a curated pathway
Resource: http://www.transgene.ru/disease-pathways/

Genes (74):
IKZF1, APAF1, CDKN2B, MCL1, BMI1, CCND2, BAD, HOXA7, MDM2, PDPK1, BCL2, STAT1, BIRC3, MYC, CRLF1, RAF1, CREBBP, EBF1, SRC, CASP9, LMO2, MAML1, RB1, MAPK3, MAP2K2,
MAPK8, BIRC5, IKZF3, RPS6, CDKN2A, LYN, FOXO1, GSK3B, AKT1, JAK2, IL7R, BCL2A1, RAG2, CCND3, STAT3, SOS1, JUN, IL7, EIF4EBP1, MTOR, TCF3, MAP3K1, FOS, LEF1, HCK,
GRB2, CDKN1A, HIF1A, RPS6KB1, EIF4E, MAP2K4, STAT5A, BAX, GAB2, BLNK, MAPK1, JAK1, BCL2L1, TERT, PDCD4, PAX5, RAG1, TP53, STAT5B, CDKN1B, FYN, CCND1, E2F1, FGR
